# hydroxymethylglutaryl-CoA lyase activity

Organism: Arabidopsis thaliana
Source: Gene Ontology annotations
Aspect: molecular function
Evidence codes: IBA biological aspect of ancestor; IDA direct assay; IEA electronic annotation; ISS sequence or structural similarity

Catalysis of the reaction: (S)-3-hydroxy-3-methylglutaryl-CoA = acetoacetate + acetyl-CoA.

Genes annotated directly (1):
- AT2G26800 (Aldolase superfamily protein): enables, IDA PMID:21224340; IEA; ISS; IBA

Identifier: GO:0004419
Parent terms: is a oxo-acid-lyase activity
